Disease: cardia cancer
Species: Xenopus laevis
Database: Alliance of Genome Resources disease annotations
Description: A cancer located in the gastric cardia.
Identifier: DOID:10548
Synonyms: Ca cardia - stomach; malignant neoplasm of cardia of stomach
Parent terms: is a stomach cancer
Child terms with annotated genes: gastric cardia carcinoma (4)
Evidence codes: IEA electronic annotation

Associated genes (2):
- mthfr.L (methylenetetrahydrofolate reductase (NAD(P)H) L homeolog): implicated via orthology, IEA based on MTHFR (Hsa)
- mthfr.S (methylenetetrahydrofolate reductase (NAD(P)H) S homeolog): implicated via orthology, IEA based on MTHFR (Hsa)

Further genes annotated to more specific terms (4):
- alb.L (albumin L homeolog)
- alb.S (albumin S homeolog)
- xrcc1.L (X-ray repair complementing defective repair in Chinese hamster cells 1 L homeolog)
- xrcc1.S (X-ray repair complementing defective repair in Chinese hamster cells 1 S homeolog)
